HCC827
Homo sapiens, Harmonizome dataset CCLE Cell Line Gene Expression Profiles

Set type: cell line
Association: gene-cell line associations by differential expression of gene across cell lines
Measurement: gene expression by microarray

High expression (169):
JCAD GNS ATP6V1C1 TBK1 ELOC PIP4K2C CYB5D1 AZIN1 LANCL2 TBC1D30 MRPS28 ANKRD13C OS9 UBE2W TSR1 MRPS17 PGK1 EGFR ZNHIT6 COPS5 PALS1 SEC61G ELF4 CCT6A CSPP1
SHOC1 UBR5 ZFAND1 KIAA0753 EFR3A TSC22D2 NRK ALOXE3 CDK4 EMC6 CLCF1 ANKFY1 ACLY KLF10 NTAQ1 BCL10 FLNC DKC1 LPCAT1 MRM3 TRPV1 TSPAN31 STK31 MB21D2 RASAL2
PLCZ1 CHCHD2 SGSM2 ZZZ3 HPRT1 DSCAML1 SYT16 TPI1 FLII MYBBP1A MAP2K4 SUMF2 ERBIN DNAAF11 MYBL1 PARS2 RPE65 ARK2N SFTA2 VCPIP1 EIF5A MAP7D3 ZBTB10 LAS1L CHURC1
PITPNM3 DNTTIP2 ANKRD13A FGD6 ERO1A CBR3-AS1 CTNS EDN2 MIEF2 APOL1 CORO1C BTC SAMD4A KCNQ3 BTBD7 DERA KCTD11 LONRF3 SPATA4 LOC1720 FIGN MAST2 NIP7 USP25 RRS1
FLJ35816 NEK6 TLL1 ELAC2 VXN CASQ1 AKAP10 NPEPPS ARFGEF1 ZMYM3 MRPL51 CDC20 BRDT ZNF19 ELOVL6 DHX33 LPP TIMM8A ASAP1-IT1 NRDC MMACHC CDC37 PAWR TMEM70 UTP4
CXADR ZNF597 CDH1 TNFRSF9 ZNF718 BTG3 DDX43 RAB12 CCDC148 G0S2 STRAP TMPRSS11E STAU2 WFDC3 PGM1 RLIM ASAP1 GPN1 TJP1 ERP27 RFPL2 EFCAB14 CHFR TGM4 HMOX2
SELENOI SLCO2A1 MTAP TCF24 TIMM22 ZNF876P DAPK1-IT1 AFAP1-AS1 ZNF528 ADTRP PRPS1 DPH2 KRT7 CCBE1 KATNB1 LRRC20 EGOT DRG2 TGFB2

Low expression (115):
SYF2 NLRC4 RND2 PRPF18 VPS28 ERCC1 FLACC1 PIGP ZNF771 GPANK1 RBM17 ZKSCAN3 PRX HK3 SMIM19 LHX5 CUTA HOXB4 ERVK13-1 C12orf57 DNAJB13 CHODL POM121L9P TYMSOS TSG101
C11orf21 ANKRD16 NINJ2 VPREB1 PIBF1 MADD RTN4RL1 TIGD5 SEC61A2 UXT ABHD16A TLE5 MEIS3 TOB1 BID SPACA4 CCDC197 DGAT1 GLRA1 HES5 GNMT ITPKA AGPAT3 IFI27L2 SPHK2
CMTM1 ZNF34 TAF3 SPART-AS1 ADAM2 GAL3ST1 GOLM2 VPS13B EIF1B PRAF2 TP53I13 INAFM1 FUZ BTNL8 SMAD6 FZD1 DBP TCEAL7 IL38 MED25 HPR ABCC11 MYOCD MINDY3 SAMHD1
BPIFB4 AXIN2 NAPSB SPNS3 LRRC66 TFAP2D ESRRG HMBOX1 RHOT1 DHPS FBH1 TMEM219 LIPE TRAV27 NSMCE2 PARP16 OR3A3 ADH1C CMBL ARV1 FAM8A1 NOBOX FLRT1 PROX2 PDZD9
DHRS13 SLC25A53 GNE LOC284950 C8orf82 MTDH SLC25A45 JSRP1 SPMIP8 ATP5F1C ADGRE1 RNF139 FAAP20 NDUFS1 FGF7
